Organism: Homo sapiens
Source: KEA3, STRING library
Content: functional partners from STRING

Associated proteins (777):
FOXM1, RAG2, SMURF2, ZNF12, SNX16, STK25, ERVW-1, MOB3A, YY1AP1, MOB3B, MGAM, HECTD3, KLF5, ZEB2, TGFBR2, ATP8A1, FSTL5, HIPK3, CSNK1D, CDK2, RASSF5, SLC1A7, PCM1, ARHGEF18, TEF,
BRAF, TAOK3, TBCK, AREG, SNAI1, SUV39H1, TRIM27, LRP6, CDC42, STK26, ANKRD1, E2F5, POU5F1, TBX5, SHH, VSX2, FLT3, PLEKHA5, STRIP2, KITLG, NOTCH2, NPHP4, MOB1A, SIK2, TNIK,
PTCRA, SCRIB, USP7, PALS1, TJP2, TAF1L, S100B, APPL2, BRCA2, FAT4, AJUBA, CASP8, SLC1A6, EXOC1, EZH2, SYNPO, TBX18, E2F4, CDC25B, FBXO15, RERE, PLK1, MSTN, CDHR4, MYO3B,
GLI1, KIAA0513, TEAD3, CHKA, ERCC6, CCNG1, RELA, CCNF, ATAD2, PPARG, HECTD2, VRK1, LIMD1, PI4K2A, NUMB, E2F8, RABGAP1L, CSNK1A1L, HEMGN, STAR, CREBRF, LIN7C, SAXO6, DNMT3A, RASSF6,
AFAP1L1, NDEL1, FGF1, SKIL, HOXD10, AURKB, ADRB2, CCNE2, FGF8, KAT8, RHOB, KIT, VRK3, MDC1, SLC38A4, WBP2NL, TNRC6A, TGM2, AREL1, JUN, STRIP1, NOP2, ZEB1, BECN1, HERC4,
EGF, BCL2L1, ZBTB16, PARD6A, NKX1-2, SMG1, LGR5, MOAP1, CALD1, MYO5C, SOCS5, H2BC21, XAF1, LATS1, ARL11, PARD3, RAP2B, ITPKB, HINFP, CBX7, CDK4, FAT3, SLC1A3, PPFIA1, USP9X,
MAP2K3, PSMA3, SMAD7, STK3, MAPK9, TAF1, TYR, LZTS1, RECK, XRCC4, PAWR, ANAPC2, PPP1R26, CUL5, FAT1, SAV1, DNMT1, YY1, CDH1, SOX9, DDIT4, NR5A2, MAGIX, RACGAP1, JCAD,
CKAP2, GBX2, WNT3A, STK38, SRC, UBE3B, PLOD1, VPS72, AKAP12, EPHA2, FGFR1, BDP1, DYRK1A, CDKN1B, NACC2, TTR, TAOK2, CDC6, MAPK8, CDK16, GJB2, TP53INP1, CARM1, AR, RASSF1,
TEAD2, TUBB6, SIPA1L2, INCENP, NANOG, CDKN1A, CAV1, S100A4, E2F1, CCNJL, CHFR, LEF1, ESD, CCN1, IQCB1, HFE, PPP1R13B, WBP2, LHB, MCL1, NCOR1, CDC37L1, ATP7B, ARNT, GAS7,
HERC3, HIF1A, USP28, IFNA2, ITPKC, PTPN13, MYF6, HIPK2, HERC6, STAT1, NANOS3, MAP4K4, VGLL4, FAT2, POLA1, BUB1, PTTG1, RADIL, ATN1, CDKN2C, HNF4A, PRRG2, RUNX2, HACE1, TNF,
NOG, SKI, SOX2, TAFAZZIN, KAT5, SMAD2, GAMT, FBXL7, CCNE1, MARK2, MITF, RPS20, ANXA5, BBC3, TPX2, KLF2, CSK, ALB, WWC1, MTOR, NANOS1, IKBKB, FKBP1C, AGO2, MYSM1,
NEO1, TM7SF2, SLC38A2, TATDN1, RABGAP1, EGFR, KIAA1671, NEDD4, SMAD4, XPO1, ATP8A2, CSDC2, HECW2, FRMD6, LOXL2, TP53BP1, NR3C1, MOB3C, PPP1R12A, STK38L, HRAS, IGF1, CDC14B, IFNA21, RPL11,
SUZ12, TADA2A, RAP2C, MCPH1, DAXX, NEDD9, LRIF1, ALMS1, MAST1, MYO18A, CBX4, RBM38, NF1, TTBK1, WT1, CHEK2, HNRNPUL1, NMNAT1, CCNA2, GAPDH, PPP6C, PPP2R2A, SLAMF1, MMP2, SAG,
TNFSF10, DGCR8, PDCD4, IL2, NKX2-5, FOXO1, FRMD1, SIAH1, PAK5, MATK, AXIN1, TSPAN4, CCND1, TEAD1, TTBK2, RPL5, P4HA1, PRDM14, RCAN1, TFDP1, TBK1, CDC25A, CDH17, KIF15, LOX,
BRCA1, XPO5, SPI1, XPO6, FN1, DVL1, LBR, TBC1D31, ERBB4, INAVA, LIN52, MOB4, HOXB4, KIF11, ITGB8, HUWE1, SMARCC1, CDK15, CTNNA1, FSHR, GDF9, AMOT, SSRP1, UBE3C, PLK4,
ARAF, CDH13, YWHAZ, WWC3, CEP192, E2F6, BUB1B, RGCC, FGF2, CCNB2, SCO2, MARK3, LIN28A, PPM1D, HECW1, DSCAML1, ITGB2, RASSF9, HIPK1, DROSHA, NMNAT2, DYRK3, LNX1, MAGI1, ANAPC1,
VEGFA, TGFBI, FRMD4B, CDC16, RCAN3, HERC5, MCAT, TNFAIP1, AMOTL1, SLC1A4, CBX8, CDKN2A, KL, SMYD2, EP300, ERBB2, HSP90AA1, RCAN2, MTBP, RINT1, RDX, RBL1, WNT9A, WWTR1, LGALS4,
RASIP1, TP53BP2, RPS19, WNT3, IFNB1, SI, PDGFRA, MYOM2, TET2, TIGAR, MYO3A, PARD3B, FBXL14, PATJ, FOS, SPO11, CRB3, MTA2, HDAC3, ITCH, SUPT16H, VCAN, MSN, MST1, DYRK2,
XPO4, NRK, IL6, GDF11, NOL3, MED1, YWHAB, FGF13, HSP90AB1, HMGA2, HOXA5, MYO5B, SIK1, RHOBTB1, HDAC1, PPP1CA, KDM1A, CBLC, CBX6, SLC38A3, CCND2, ELAVL1, DCAF7, KIF2C, RHOC,
THBS1, DHCR7, BAP1, NOTCH1, VGLL1, CD48, IGF2BP1, CDH2, DNMT3B, DDX17, CEP55, ANAPC5, MYOG, CTNNB1, RBL2, APAF1, RRAD, PTEN, CCNA1, RBKS, ATM, AURKA, ASCC1, TAOK1, BHLHE40,
YES1, ITGA5, MYH10, HMMR, CDC23, WFDC1, H2AX, E2F2, DND1, CTSL, SCRT1, GFAP, CBX2, AMOTL2, CDKN1C, CDK17, RBPJ, SCRT2, TP53, FHL3, MPDZ, MYOD1, CDC25C, WNT1, SNAI3,
SLC38A6, TWIST1, STRADA, WWC2, DYM, DEDD2, DYRK1B, KRAS, RAP2A, TMEM127, TFAP2C, KMT5A, SUMF2, RASSF7, C17orf75, CRIP1, CDK18, CDX2, CDK6, GLIS1, PPP1R16A, NR5A1, CDR2, CAMTA1, RAF1,
RASSF8, CNKSR1, CSNK1E, NCOA6, SPRY2, BIRC5, RSAD1, A1CF, E2F7, MED17, NF2, PCNX3, BMI1, MINK1, MOB2, CSNK1A1, PTPN1, KAT2A, CDK14, SIRT1, UBE3A, IGFBP1, DCAF1, PPP2R1B, HNRNPK,
SUMO1, BCL2L11, GLIS2, SMURF1, SS18L2, TRIP12, ARPC1B, ING3, CA4, ACTB, SLC1A5, ARHGAP17, CBFA2T3, IFT88, TSPAN9, TRIP6, USP17L17, DDX5, CAPZB, MARK1, VRK2, E2F3, ERICH6B, SMARCC2, YWHAE,
CCN2, PLEKHA7, STK24, ARSJ, FEZ1, TP63, DICER1, PLK5, MEIS2, FOXO3, SIK3, CNTLN, WWP2, DSCAM, MOB1B, MYO19, EI24, SETD7, PUM1, DLGAP5, FBXL5, PPP1R16B, BTRC, SMAD3, FBXW7,
CDK1, GADD45A, SDHC, YAP1, HNRNPM, PIK3CA, CCNB1, SLC1A1, CKAP5, TDRD7, MEIS1, EEF1AKMT1, CASP3, MYCN, SIAH2, STIL, MARK4, ERBB3, VGLL3, ARID4B, BIRC2, TCF7, EMX1, TEN1-CDK3, TNFRSF10B,
JAG1, NOTCH3, WTIP, KIF23, DCHS1, SOX8, ZYX, TACC3, NAXD, ASPM, NEDD8, TPTE2, INS, DKK1, PCMT1, CDH3, UTRN, INSC, CDKN3, AKT1, RFC1, CD9, SLC1A2, STAT3, SCHIP1,
A1BG-AS1, OGA, UCP1, CDK3, WWP1, MAPK14, MED12, GON4L, TUSC1, CDC26, DVL2, E4F1, HGF, PARD6B, ETV6, PRMT1, CREBBP, DLX5, PI3, LIMK1, ING1, IFNG, MAGI2, FKBP7, DAB2,
RNF168, LMNA, MAGI3, PCNT, MYC, CDC14A, SNX4, ANAPC7, FOXP3, STK4, H3-7, HK2, ID2, RASSF3, MET, STARD13, RREB1, TEAD4, CCNC, PTPN14, CCP110, MCM7, RND1, TP53AIP1, FASLG,
CD44, SNAI2, MYO1G, RB1, CRB2, APC2, MDM4, MYO5A, TERT, TJP1, TADA3, CXCR4, F7, NMNAT3, HECTD1, IFNA17, DHCR24, CYP1B1, NEDD4L, CRYL1, SOX4, TNFRSF1A, RB1CC1, JAK2, UBR5,
ABL1, SLC7A1, CDK8, TP73, BAK1, STK11, RHOA, CD8A, YWHAH, EZR, DCHS2, EWSR1, BAG3, MDM2, CCDC120, LPP, NEK2, MON2, KLF4, YWHAG, RASSF2, SKP2, CYCS, CDKN2B, FRMD4A,
PGK1, CHEK1

Kinase: LATS2 (large tumor suppressor kinase 2)
